Setophaga castanea: curated Gene Ontology annotations
Source: UniProt-GOA
Evidence codes: ISS sequence or structural similarity

absorption of visible light (biological process, GO:0016038)
- SWS2 (G-protein coupled receptors family 1 profile domain-containing protein): involved in, ISS
- SWS1 (G-protein coupled receptors family 1 profile domain-containing protein): involved in, ISS
